mitotic spindle midzone assembly
Gallus gallus, Gene Ontology annotations

The cell cycle process in which the aggregation, arrangement and bonding together of a set of components forms the spindle midzone.

Identifier: GO:0051256
Synonyms: mitotic spindle midzone biogenesis; mitotic spindle midzone biosynthesis; mitotic spindle midzone formation; spindle midzone assembly involved in mitosis; spindle midzone biogenesis involved in mitosis; spindle midzone formation involved in mitosis
Parent terms: is a spindle midzone assembly; is a mitotic cell cycle process; part of mitotic spindle elongation; part of mitotic spindle assembly
Aspect: biological process
Evidence codes: IBA biological aspect of ancestor; IEA electronic annotation

Genes annotated directly (6):
- MAP10 (microtubule associated protein 10): involved in, IBA; IEA
- KIF23 (kinesin family member 23): involved in, IBA
- LOC429032 (rac GTPase-activating protein 1-like): involved in, IBA
- RACGAP1 (Rac GTPase activating protein 1): involved in, IBA; IEA
- PRC1 (protein regulator of cytokinesis 1): involved in, IBA
- KIF4B (kinesin family member 4B): involved in, IEA
